Organism: Homo sapiens
Source: DISEASES (Jensen lab), knowledge channel; confidence from 1 to 5

Genes annotated directly (1):
- LCAT (lecithin-cholesterol acyltransferase): confidence 5, MedlinePlus

Term: Norum disease
An autosomal recessive disorder of lipoprotein metabolism caused by mutation of LECITHIN CHOLESTEROL ACYLTRANSFERASE gene. It is characterized by low HDL-cholesterol levels, and the triad of CORNEAL OPACITIES; HEMOLYTIC ANEMIA; and PROTEINURIA with renal failure.
Identifier: DOID:1391
Synonyms: alpha LCAT deficiency; alpha Lecithin Cholesterol Acyltransferase Deficiency; dyslipoproteinemic corneal dystrophy; FED; Fish Eye Disease; LCATA Deficiencies
Parent terms: is a hypolipoproteinemia; is a Hypoalphalipoproteinemias
